Gene set: Protein Localization to Nucleus (GO:0034504)
Species: Homo sapiens
Database: Enrichr library GO Biological Process 2026
Set type: genes annotated to a Gene Ontology biological process
Resource: http://www.geneontology.org/

Genes (123):
DVL1, TPR, ABCA7, PGR, RPL11, AKIRIN2, HEATR1, MMP12, NUP85, ASF1A, GCKR, PAF1, PTTG1IP, KPNA4, RRP7A, NUP153, TOR1AIP2, BCL3, ASF1B, RPAIN, HEATR3, RANBP6, MORC3, PPP1R10, ARL2BP,
KPNB1, BRAT1, TNPO3, LMNA, XPA, E2F3, PRICKLE1, IPO7, EIF4ENIF1, HIKESHI, MSX1, POM121L2, RAN, IPO13, HHEX, STAT3, MDM2, PIKFYVE, FAM53C, GPN3, NOP53, CTDNEP1, SYK, UTP25, SKP1,
CDKN2A, STK4, G2E3, PINX1, TOPORS, COL1A1, GPN1, MAJIN, TOR1B, IPO5, NUP62, CNEP1R1, KPNA2, TSC2, STK3, APPL2, RANBP17, INTS13, ZBTB7A, NUTF2, LMNB1, NUP214, NUP88, TMEM201, APPL1,
TNPO1, ADAR, ZNF200, IPO11, SUPT7L, RPF2, NUP107, TNPO2, SIRT6, ARL2, NPM1, SIX1, PHB2, IPO9, NUP98, POM121, NUP133, NUP93, POM121C, TOR1AIP1, NOL8, NPAP1, LMNB2, FYRD1, TOR1A,
WRN, BBS4, IPO4, CALR, FAM53B, HNRNPU, RAP1GDS1, SPRN, TERT, GBP2, NUP188, SIX4, IPO8, YWHAE, TAF3, FAM53A, NUAK2, PML, RRS1, SEC13, TAF8, NUP155, NUP50
